# response to follicle-stimulating hormone

Organism: Bos taurus
Source: Gene Ontology annotations
Aspect: biological process
Evidence codes: IEA electronic annotation

Any process that results in a change in state or activity of a cell or an organism (in terms of movement, secretion, enzyme production, gene expression, etc.) as a result of a follicle-stimulating hormone stimulus.

Genes annotated directly (1):
- TGFBR3 (transforming growth factor beta receptor 3): involved in, IEA

Further genes annotated to more specific terms (4):
NOTCH1, EDNRA, FSHR, EDN1

Identifier: GO:0032354
Synonyms: response to follicle stimulating hormone stimulus; response to follicle-stimulating hormone stimulus; response to FSH stimulus
Parent terms: is a response to gonadotropin
Child terms with annotated genes: cellular response to follicle-stimulating hormone stimulus (4)
